Organism: Homo sapiens
Source: ChEA3 tissue library, heart
Content: genes co-expressed with the factor in samples of this tissue

Co-expressed genes (300):
TGOLN2 PALM2AKAP2 FAM120A IFNAR1 SP100 TAPBP TACC1 SLC8B1 ITM2B CDH13 NACC2 KLF7 TIMP3 TGFBR2 C6orf89 MYO1C BTN3A3 CLIP4 LATS2 SLC35F6 IFNGR1 TMBIM1 PID1 SETD7 SUSD6
NLRC5 SNX19 SLFN11 ELF1 ADAM15 CYTH3 CTSO ZBTB7A RPS6KA2 PARP9 CPT1A RAB29 CHMP3 PLPP1 ZFYVE28 ZHX3 JADE2 SLC12A4 CREBL2 CASP4 TXNDC11 MBNL2 KDSR ZDHHC5 SEC22C
BMAL1 PLEKHM1 SH3RF3 INPP5K LINC02693 ESYT2 SAMD8 TEP1 TAOK3 CNRIP1 HLA-E RNF13 TMEM43 SWAP70 DHX58 NCEH1 TRIM38 ZNFX1 MGLL SYNPO SRPRA MMGT1 EOGT SERINC1 FBLN5
KLHL36 GRB10 ZDHHC14 MFSD6 SGK1 CRK IGIP RETSAT MAP3K6 MBP NFE2L1 CPNE8 WSB2 RAB30 TICAM1 HGSNAT MAPK3 SHFL RNF11 MAN2B2 CDC42EP2 JAK1 CYP4V2 CARD6 APOL2
SH2B3 ZMPSTE24 VAMP3 DOCK6 EPB41L2 CHST3 TNS2 GLTP ACO1 CD55 MSN CYB561D1 LHFPL6 REXO2 TEX261 GIT2 NFIC IFI16 ZFP91 RIN3 SNX9 BCL2L2 GBP2 GNA11 SPESP1
VSIR TNS1 PURA ACER2 TMEM127 ARL8B IRAK4 PCYT1A BCL2L13 SCARB2 EPHX1 TPP1 IKBKB EMP1 RHBDF2 SNX1 RFTN1 EHD2 PIGZ LMBRD1 MTMR10 TSLIG3A SH3D19 CYLD FBXL3
KCTD9 CAV1 NDRG1 MBTPS1 EGFR PARP3 PCDHGA12 BICD2 PHLDB1 ARHGEF7 HSBP1L1 SHROOM1 PITPNM2 PCDHB7 FHIP2A SFXN3 ADPRH RAB3GAP1 NDEL1 ALAD TM4SF1 WDR37 CMAHP VAMP7 ABHD15
KCTD18 PIGK PDE4A NXPE3 TNFRSF1A PPP1R11 RRM2B CTSD SLC39A14 CALHM2 CSF1 ZNF25 DNASE1L1 PML CNEP1R1 MXRA7 PTGER4 EFCAB14 STS ENG ERCC5 TEX2 FAM107A SYPL1 PTPRM
TBC1D20 CD58 STOM SPRYD3 NMI UBN1 SLC22A15 SLC46A3 STAT6 DDR2 IL10RB HEXB KCND3 SNX33 ARHGAP17 SBDS ERAP2 AIDA LTBR TMEM165 EBF3 CSGALNACT2 ABLIM3 NPR2 PLSCR4
ZC3H7A PRKCE EPS8 SLC66A3 SPIRE1 NPLOC4 WDR47 GBP3 SLC49A4 DCN AC145212.2 PLEKHM1P1 TRIM68 CLEC14A ACVRL1 TBK1 PCDHGC5 SLC7A6 CLPTM1 DYSF SLC66A1LP TINAGL1 KIFBP MDFIC OAS3
CD59 EZH1 PCYOX1 POU6F1 IQSEC2 PLBD2 APBB2 MVP SLC15A4 SRXN1 GINM1 EBF1 FLI1 NIPAL2 SYNJ1 NEK7 CTSA GPRC5B ARHGAP25 WFS1 GOLGA1 CAV2 GPER1 IFI44 RP11-927P21.5
NEGR1 OAS2 RAB11FIP5 CNST PDE8A KLC1 BACE2 APOL1 MAP3K3 RP13-104F24.3 PIP5K1C STXBP3 ALS2CL SLC2A9 CYBRD1 PNPO PRRG1 PLPP3 TMEM185B INMT USP53 MCL1 OSMR RHOB VAMP4

Transcription factor: EPAS1 (endothelial PAS domain protein 1)
